Organism: Homo sapiens
Source: Enrichr library PFOCR Pathways 2023
Set type: genes read from a pathway figure of a published paper
Resource: https://pfocr.wikipathways.org/

Genes (9):
IGF1, PCNA, PLG, ICAM1, NGF, GDNF, CAT, BDNF, EGF

Gene list: PMC3410320 F1
Study: PMC3410320
